regulation of bile acid biosynthetic process
Homo sapiens, miEAA, miRPathDB GO Biological process mature

microRNAs (1):
hsa-miR-138-5p
